Organism: Mus musculus
Source: MSigDB 2026.2.Mm, Mammalian Phenotype Ontology

Members (13):
- Cd59a (CD59a antigen)
- Dcn (decorin)
- Glis2 (GLIS family zinc finger 2)
- Hells (helicase, lymphoid specific)
- Hmox1 (heme oxygenase 1)
- Lrrk2 (leucine-rich repeat kinase 2)
- Mafb (MAF bZIP transcription factor B)
- Mocos (molybdenum cofactor sulfurase)
- Nos3 (nitric oxide synthase 3, endothelial cell)
- Pkhd1 (polycystic kidney and hepatic disease 1)
- Rrm2b (ribonucleotide reductase M2 B (TP53 inducible))
- Tfap2b (transcription factor AP-2 beta)
- Trpv5 (transient receptor potential cation channel, subfamily V, member 5)

Set: MP_INCREASED_RENAL_TUBULE_APOPTOSIS
increase in the number of renal tubule cells undergoing programmed cell death
Exact source: MP:0004153
